Phenotype: neural tube development
Species: Danio rerio
Database: ZFIN single-gene phenotypes, by affected structure or process
Description: The process whose specific outcome is the progression of the neural tube over time, from its formation to the mature structure. The mature structure of the neural tube exists when the tube has been segmented into the forebrain, midbrain, hindbrain and spinal cord regions. In addition neural crest has budded away from the epithelium.
Identifier: GO:0021915
Parent terms: is a tube development; is a epithelium development; part of nervous system development; part of chordate embryonic development
Child terms with annotated genes: neural tube formation (18); neural tube patterning (31); floor plate development (11)
Aspect: biological process

Genes whose perturbation gives this phenotype (3):
- mib1 (MIB E3 ubiquitin protein ligase 1): (disrupted) mib1<unspecified> ZDB-PUB-070210-29
- cdh2 (cadherin 2, type 1, N-cadherin (neuronal)): (disrupted) cdh2<p79emcf/p79emcf> ZDB-PUB-060906-17
- neo1a (neogenin 1a): (disrupted) WT + MO1-neo1a ZDB-PUB-040415-3; (disrupted) WT + MO2-neo1a ZDB-PUB-040415-3

Further genes annotated to more specific terms (55):
vangl2 ccdc88c smo dicer1 slc2a2 lin7c stk36 agrn ptk7a kank3 apc cdc42se1 grhl2b foxh1 fgf16 nedd1 dzip1 gbx1 grhl3 rest slc48a1b nes pard6gb pou5f3 fgf22
fgf8a gli2a ppp1r12a foxo3b map1b f2 lamc1 myh10 lamb1a gli2b gli1 jupa pnpo ccdc85b scrib htt cdx4 col15a1b slc7a6os noto pals1a nin tdgf1 dharma nkx2.2a
pax2a rpl11 tcf7l1a atp1a1a.1 myh9b
